Organism: Arabidopsis thaliana
Source: AGRIS AtRegNet

Confirmed direct targets, PMID 25533953 (3):
- HCT (hydroxycinnamoyl-CoA shikimate/quinate hydroxycinnamoyl transferase)
- PHB (Homeobox-leucine zipper family protein / lipid-binding START domain-containing protein)
- VND7 (vascular related NAC-domain protein 7)

Transcription factor: RAP2.12 (AT1G53910)
